Organism: Homo sapiens
Source: Harmonizome dataset GO Cellular Component Annotations 2025
Set type: cellular component
Association: gene-cellular component associations from curated gene annotations
Measurement: association by literature curation

Genes (1):
SIRT2

Set: paranodal junction
A highly specialized cell-cell junction found in vertebrates, which forms between a neuron and a glial cell, and has structural similarity to Drosophila septate junctions. It flanks the node of Ranvier in myelinated nerve and electrically isolates the myelinated from unmyelinated nerve segments and physically separates the voltage-gated sodium channels at the node from the cluster of potassium channels underneath the myelin sheath. (Gene Ontology, GO_0033010)
Link: http://amigo.geneontology.org/amigo/term/GO:0033010
